Organism: Rattus norvegicus
Source: Alliance of Genome Resources disease annotations
Evidence codes: IEA electronic annotation

Associated genes (1):
- Thrb (thyroid hormone receptor beta): implicated via orthology, IEA based on THRB (Hsa)

Disease: selective pituitary thyroid hormone resistance
A hyperthyroidism characterized by mild to moderate hyperthyroidism, impaired pituitary response to thyroid hormone, elevated levels of thyroid hormone, and association with thyrotoxic features that has material basis in heterozygous mutation in the THRB gene on chromosome 3p24.2.
Identifier: DOID:0111374
Synonyms: familial hyperthyroidism due to inappropriate thyrotropin secretion; pituitary resistance to thyroid hormone; PRTH; selective pituitary resistance to thyroid hormone
Parent terms: is a autosomal dominant disease; is a hyperthyroidism
